Organism: Gallus gallus
Source: Gene Ontology annotations
Aspect: biological process
Evidence codes: IBA biological aspect of ancestor; IEA electronic annotation

Genes annotated directly (2):
- XRN1 (5'-3' exoribonuclease 1): involved in, IEA; IBA
- TTC37 (tetratricopeptide repeat domain 37): involved in, IBA; IEA

Genes annotated directly: involved in, IEA (15):
RC3H1, DHX34, PNRC1, AGO1, WDR61, EXOSC10, LSM4, PNRC2, SKIV2L, LSM1, THRAP3, DIS3L2, NBAS, UPF1, DDX5

Genes annotated directly: involved in, IBA (5):
EXOSC2 EXOSC3 LOC422214 MRTO4 XRN2

Further genes annotated to more specific terms (52):
ATM, CNOT1, CNOT4, CNOT7, CNOT8, CNOT9, CSDE1, CTIF, DCP1A, DCP1B, DCP2, DCPS, DIS3, EDC3, EDC4, EXOSC1, EXOSC5, EXOSC6, EXOSC8, GDPD1, HNRNPM, MAGOH, MTPAP, MYEF2, N4BP2,
NCBP1, NOCT, PABPN1L, PAN2, PAN3, PAPD4, PARN, PATL1, PATL2, PDE12, PELO, PNLDC1, RC3H2, RNPS1, SAMD4A, SMG1, SMG5, SMG6, SMG7, SSB, SWT1, TESK1, UPF2, UPF3A, UPF3B,
ZCCHC7, ZFP36L2

GO term: nuclear-transcribed mRNA catabolic process
The chemical reactions and pathways resulting in the breakdown of nuclear-transcribed mRNAs in eukaryotic cells.
Identifier: GO:0000956
Synonyms: nuclear mRNA breakdown; nuclear mRNA catabolism; nuclear mRNA degradation
Parent terms: is a mRNA catabolic process
Child terms with annotated genes: nuclear-transcribed mRNA catabolic process, nonsense-mediated decay (19); nuclear-transcribed mRNA catabolic process, deadenylation-dependent decay (23); nuclear-transcribed mRNA poly(A) tail shortening (11); deadenylation-dependent decapping of nuclear-transcribed mRNA (8); nuclear-transcribed mRNA catabolic process, deadenylation-independent decay (5); nuclear-transcribed mRNA catabolic process, non-stop decay (4); nuclear-transcribed mRNA catabolic process, no-go decay (3); nuclear mRNA surveillance (11); histone mRNA catabolic process (8)
